GO term: ADP transmembrane transporter activity
Species: Drosophila melanogaster
Database: Gene Ontology annotations
Description: Enables the transfer of ADP, adenosine diphosphate, from one side of a membrane to the other.
Identifier: GO:0015217
Parent terms: is a adenine nucleotide transmembrane transporter activity; is a purine ribonucleotide transmembrane transporter activity
Child terms with annotated genes: ATP:ADP antiporter activity (2)
Aspect: molecular function
Evidence codes: IBA biological aspect of ancestor

Genes annotated directly (1):
- PMP34 (Peroxisomal Membrane Protein 34): enables, IBA

Further genes annotated to more specific terms (2):
sesB, Ant2
